# regulation of receptor recycling

Organism: Danio rerio
Source: Gene Ontology annotations
Aspect: biological process
Evidence codes: IBA biological aspect of ancestor; IEA electronic annotation; IGI genetic interaction; IMP mutant phenotype

Any process that modulates the frequency, rate, or extent of receptor recycling.

Genes annotated directly (3):
- lamtor1 (late endosomal/lysosomal adaptor, MAPK and MTOR activator 1): involved in, IEA; IBA
- arrb2a (arrestin, beta 2a): acts upstream of or within, IGI with ZFIN:ZDB-MRPHLNO-120821-1, ZFIN:ZDB-MRPHLNO-120821-3, ZFIN:ZDB-MRPHLNO-121119-1 PMID:22791893
- ocrl (OCRL inositol polyphosphate-5-phosphatase): acts upstream of or within, IMP PMID:35979861

Further genes annotated to more specific terms (1):
- popdc1 (popeye domain cAMP effector 1)

Identifier: GO:0001919
Parent terms: is a regulation of signaling; is a regulation of macromolecule metabolic process
Regulates: regulates receptor recycling
Child terms with annotated genes: positive regulation of receptor recycling (1)
